Organism: Homo sapiens
Source: DSigDB
Evidence: Therapeutic Target Database

Inhibitor (4):
NPY1R, NPY2R, NPY4R, NPY4R2

Compound: CHEMBL413871
